Organism: Drosophila melanogaster
Source: TransmiR v3, ChIP-seq

Level 1: binding at a predicted promoter (149):
- dme-bantam
- dme-let-7
- dme-mir-10
- dme-mir-100
- dme-mir-1001
- dme-mir-1003
- dme-mir-1005
- dme-mir-1006
- dme-mir-1009
- dme-mir-1010
- dme-mir-1012
- dme-mir-1013
- dme-mir-1015
- dme-mir-1016
- dme-mir-10404
- dme-mir-11
- dme-mir-11182
- dme-mir-12
- dme-mir-124
- dme-mir-125
- dme-mir-13b-2
- dme-mir-14
- dme-mir-184
- dme-mir-190
- dme-mir-2282
- dme-mir-2283
- dme-mir-2489
- dme-mir-2491
- dme-mir-2492
- dme-mir-2493
- dme-mir-2496
- dme-mir-2498
- dme-mir-2500
- dme-mir-263a
- dme-mir-275
- dme-mir-276a
- dme-mir-277
- dme-mir-278
- dme-mir-279
- dme-mir-281-1
- dme-mir-281-2
- dme-mir-282
- dme-mir-283
- dme-mir-284
- dme-mir-287
- dme-mir-2a-1
- dme-mir-2a-2
- dme-mir-2b-1
- dme-mir-2b-2
- dme-mir-303
- dme-mir-304
- dme-mir-305
- dme-mir-306
- dme-mir-307a
- dme-mir-308
- dme-mir-310
- dme-mir-311
- dme-mir-312
- dme-mir-313
- dme-mir-315
- dme-mir-317
- dme-mir-33
- dme-mir-34
- dme-mir-3641
- dme-mir-3642
- dme-mir-3643
- dme-mir-3644
- dme-mir-3645
- dme-mir-375
- dme-mir-4913
- dme-mir-4914
- dme-mir-4915
- dme-mir-4940
- dme-mir-4941
- dme-mir-4942
- dme-mir-4943
- dme-mir-4944
- dme-mir-4945
- dme-mir-4946
- dme-mir-4948
- dme-mir-4949
- dme-mir-4951
- dme-mir-4953
- dme-mir-4954
- dme-mir-4955
- dme-mir-4956
- dme-mir-4957
- dme-mir-4958
- dme-mir-4960
- dme-mir-4962
- dme-mir-4964
- dme-mir-4965
- dme-mir-4967
- dme-mir-4968
- dme-mir-4969
- dme-mir-4970
- dme-mir-4971
- dme-mir-4972
- dme-mir-4974
- dme-mir-4975
- dme-mir-4977
- dme-mir-4978
- dme-mir-4980
- dme-mir-4981
- dme-mir-4983
- dme-mir-4984
- dme-mir-4985
- dme-mir-4987
- dme-mir-7
- dme-mir-79
- dme-mir-8
- dme-mir-929
- dme-mir-92a
- dme-mir-92b
- dme-mir-9371
- dme-mir-9372
- dme-mir-9373
- dme-mir-9374
- dme-mir-9375
- dme-mir-9377
- dme-mir-9378
- dme-mir-9379
- dme-mir-9380
- dme-mir-9382
- dme-mir-9384
- dme-mir-9385
- dme-mir-9388
- dme-mir-958
- dme-mir-965
- dme-mir-966
- dme-mir-967
- dme-mir-970
- dme-mir-981
- dme-mir-982
- dme-mir-986
- dme-mir-987
- dme-mir-988
- dme-mir-991
- dme-mir-992
- dme-mir-995
- dme-mir-996
- dme-mir-997
- dme-mir-998
- dme-mir-999
- dme-mir-9a
- dme-mir-9b
- dme-mir-9c
- dme-mir-iab-4
- dme-mir-iab-8

Transcription factor: TfIIB (Transcription factor IIB)
